# nuclear thyroid hormone receptor binding (GO:0046966)

Organism: Rattus norvegicus
Source: miEAA, GO Annotations indirect mature

microRNAs (2):
- rno-miR-27a-3p
- rno-miR-27b-3p
